proton transmembrane transporter activity
Candida dubliniensis CD36, Gene Ontology annotations

Enables the transfer of a proton from one side of a membrane to the other.

Identifier: GO:0015078
Synonyms: hydrogen ion transmembrane transporter activity; proton transporter activity
Parent terms: is a monoatomic cation transmembrane transporter activity
Child terms with annotated genes: cytochrome-c oxidase activity (2); NADH dehydrogenase (ubiquinone) activity (4); proton channel activity (1); solute:proton symporter activity (1); proton-transporting ATPase activity, rotational mechanism (10)
Aspect: molecular function
Evidence codes: IEA electronic annotation

Genes annotated directly: enables, IEA (9):
ATP18, ATP20, ATP4, ATP7, CD36_12320, CD36_40390, CUP5, VMA11, VMA5

Further genes annotated to more specific terms (14):
- VMA13 (H(+)-transporting V1 sector ATPase subunit H)
- CD36_63930 (uncharacterized protein)
- CD36_81460 (uncharacterized protein)
- CD36_35150 (uncharacterized protein)
- VMA7 (H(+)-transporting V1 sector ATPase subunit F)
- CD36_10080 (H(+)-transporting V0 sector ATPase subunit e)
- VMA4 (H(+)-transporting V1 sector ATPase subunit E)
- STV1 (Stv1p)
- VMA10 (H(+)-transporting V1 sector ATPase subunit G)
- ALI1 (Ali1p)
- CD36_08120 (uncharacterized protein)
- FESUR1 (Fesur1p)
- NDH51 (Ndh51p)
- CD36_28410 (uncharacterized protein)
